Tuft Cell (id:615)
Homo sapiens, Enrichr library HuBMAP ASCT plus B augmented w RNAseq Coexpression

Set type: marker genes of a cell type
Resource: https://hubmapconsortium.github.io/ccf-asct-reporter/

Genes (99):
- A2ML1 (alpha-2-macroglobulin like 1)
- AADACL2 (arylacetamide deacetylase like 2)
- ABO (ABO, alpha 1-3-N-acetylgalactosaminyltransferase and alpha 1-3-galactosyltransferase)
- ACOT11 (acyl-CoA thioesterase 11)
- ADAM33 (ADAM metallopeptidase domain 33)
- ADRA2A (adrenoceptor alpha 2A)
- APCDD1 (APC down-regulated 1)
- ATP10B (ATPase phospholipid transporting 10B (putative))
- ATP2C2 (ATPase secretory pathway Ca2+ transporting 2)
- BICDL2 (BICD family like cargo adaptor 2)
- C1QTNF7 (C1q and TNF related 7)
- C6orf132 (chromosome 6 open reading frame 132)
- CALML5 (calmodulin like 5)
- CASP14 (caspase 14)
- CDSN (corneodesmosin)
- CFTR (CF transmembrane conductance regulator)
- CHP2 (calcineurin like EF-hand protein 2)
- CLCA4 (chloride channel accessory 4)
- COL17A1 (collagen type XVII alpha 1 chain)
- COL1A2 (collagen type I alpha 2 chain)
- CPXM2 (carboxypeptidase X, M14 family member 2)
- CRISPLD2 (cysteine rich secretory protein LCCL domain containing 2)
- CWH43 (cell wall biogenesis 43 C-terminal homolog)
- CXCL14 (C-X-C motif chemokine ligand 14)
- DCLK1 (doublecortin like kinase 1)
- DCN (decorin)
- EFS (embryonal Fyn-associated substrate)
- ELN (elastin)
- EMP2 (epithelial membrane protein 2)
- EPHB3 (EPH receptor B3)
- FOXN1 (forkhead box N1)
- FUT2 (fucosyltransferase 2 (H blood group))
- FXYD3 (FXYD domain containing ion transport regulator 3)
- FZD10 (frizzled class receptor 10)
- GGT6 (gamma-glutamyltransferase 6)
- GPR15LG (G protein-coupled receptor 15 ligand)
- GRHL2 (grainyhead like transcription factor 2)
- GSTO2 (glutathione S-transferase omega 2)
- HMCN2 (hemicentin 2)
- IL20RA (interleukin 20 receptor subunit alpha)
- ITIH5 (inter-alpha-trypsin inhibitor heavy chain 5)
- KLF4 (KLF transcription factor 4)
- KLF8 (KLF transcription factor 8)
- KLK11 (kallikrein related peptidase 11)
- KLK7 (kallikrein related peptidase 7)
- KPLCE (KPRP N-terminal and LCE C-terminal like protein)
- KPRP (keratinocyte proline rich protein)
- KRT77 (keratin 77)
- LCE2B (late cornified envelope 2B)
- LCE2C (late cornified envelope 2C)
- LCE6A (late cornified envelope 6A)
- LY6G6C (lymphocyte antigen 6 family member G6C)
- MALL (mal, T cell differentiation protein like)
- MMRN2 (multimerin 2)
- MUC17 (mucin 17, cell surface associated)
- MXRA5 (matrix remodeling associated 5)
- MYH11 (myosin heavy chain 11)
- OVOL1 (ovo like transcriptional repressor 1)
- PBX1 (PBX homeobox 1)
- PDZD2 (PDZ domain containing 2)
- PKP1 (plakophilin 1)
- PLA2G2F (phospholipase A2 group IIF)
- PLA2G4D (phospholipase A2 group IVD)
- PLA2G4F (phospholipase A2 group IVF)
- PLA2R1 (phospholipase A2 receptor 1)
- PLEKHG6 (pleckstrin homology and RhoGEF domain containing G6)
- PLXDC2 (plexin domain containing 2)
- POF1B (POF1B actin binding protein)
- POU2F3 (POU class 2 homeobox 3)
- PPL (periplakin)
- PPP1R1B (protein phosphatase 1 regulatory inhibitor subunit 1B)
- PROM2 (prominin 2)
- PRSS8 (serine protease 8)
- PSAPL1 (prosaposin like 1)
- PTGS1 (prostaglandin-endoperoxide synthase 1)
- RAMP3 (receptor activity modifying protein 3)
- RSPO1 (R-spondin 1)
- SACK1C (scaffolding CK1 anchoring protein C)
- SACK1F (scaffolding CK1 anchoring protein F)
- SCUBE2 (signal peptide, CUB domain and EGF like domain containing 2)
- SERPINB12 (serpin family B member 12)
- SFRP2 (secreted frizzled related protein 2)
- SLC24A3 (solute carrier family 24 member 3)
- SLC5A1 (solute carrier family 5 member 1)
- SLURP1 (secreted LY6/PLAUR domain containing 1)
- SMIM5 (small integral membrane protein 5)
- SMOC2 (SPARC related modular calcium binding 2)
- TMPRSS4 (transmembrane serine protease 4)
- TNS1 (tensin 1)
- TRIM29 (tripartite motif containing 29)
- TRPC6 (transient receptor potential cation channel subfamily C member 6)
- TRPM4 (transient receptor potential cation channel subfamily M member 4)
- TRPM5 (transient receptor potential cation channel subfamily M member 5)
- VWA2 (von Willebrand factor A domain containing 2)
- VWF (von Willebrand factor)
- WNT2B (Wnt family member 2B)
- WNT4 (Wnt family member 4)
- ZBTB7C (zinc finger and BTB domain containing 7C)
- ZNF750 (zinc finger protein 750)
